Organism: Rattus norvegicus
Source: Rat Genome Database disease ontology annotations
Evidence codes: IMP mutant phenotype

Genes annotated directly (3):
- Foxn1 (forkhead box N1): IMP PMID:26931321
- Foxn1<em1Nips>: IMP PMID:26931321
- Foxn1<em2Nips>: IMP PMID:26931321

Disease: Thymus Hyperplasia
Enlargement of the thymus. A condition described in the late 1940's and 1950's as pathological thymic hypertrophy was status thymolymphaticus and was treated with radiotherapy. Unnecessary removal of the thymus was also practiced. It later became apparent that the thymus undergoes normal physiological hypertrophy, reaching a maximum at puberty and involuting thereafter. The concept of status thymolymphaticus has been abandoned. Thymus hyperplasia is present in two thirds of all patients with myasthenia gravis. (From Segen, Dictionary of Modern Medicine, 1992; Cecil Textbook of Medicine, 19th ed, p1486)
Identifier: DOID:9004911
Synonyms: Hyperplasia of Thymus Gland; Thymic Hyperplasia; Thymic Hyperplasias; Thymus Gland Hyperplasia; Thymus Gland Hyperplasias
Parent terms: is a thymus gland disease
